# Glucagon-type ligand receptors

Organism: Rattus norvegicus
Source: Reactome, Enrichment Map gene sets
Note: members projected from human orthologs

Genes (29):
Gng8, Gng11, Gnb5, Gcgr, Gng3, Vipr2, Ghrhr, Sctr, Gng12, Gnb2, Ghrh, Gng5, Vipr1, Gip, Gng10-ps1, Glp1r, Gipr, Gng7, Adcyap1, Gnb3, Gcg, Gnb1, Vip, Gngt1, Glp2r,
Sct, Gnas, Gnb4, Gng4

Identifier: 10184529
